GO term: phosphatidylcholine catabolic process
Species: Xenopus laevis
Database: Gene Ontology annotations
Description: The chemical reactions and pathways resulting in the breakdown of phosphatidylcholines, any of a class of glycerophospholipids in which the phosphatidyl group is esterified to the hydroxyl group of choline.
Identifier: GO:0034638
Synonyms: phosphatidylcholine breakdown; phosphatidylcholine catabolism; phosphatidylcholine degradation
Parent terms: is a phosphatidylcholine metabolic process; is a glycerophospholipid catabolic process
Aspect: biological process
Evidence codes: IEA electronic annotation

Genes annotated directly (2):
- enpp2.L (ectonucleotide pyrophosphatase/phosphodiesterase 2 L homeolog): acts upstream of or within, IEA
- enpp2.S (ectonucleotide pyrophosphatase/phosphodiesterase 2 S homeolog): acts upstream of or within, IEA
